Organism: Arabidopsis thaliana
Source: AGRIS AtRegNet

DAP-seq targets, PMID 27203113 (672):
AGL52, AT5G17850, AT2G32210, AT2G45750, AT1G15140, NPX1, AT5G41890, APS4, AT5G41310, AT5G38990, AT3G07195, AT1G31670, GAE6, AT5G16360, NCRK, LAC1, UBQ11, GLP9, AT5G35073, AT5G39000, AT4G18070, AT2G30550, AT2G40004, AT1G14770, NF-YA8,
UGT85A2, NF-YB2, AT5G22190, HUB1, AT5G05090, AT2G44240, EPF1, AT1G78400, AT1G80970, AT5G27280, NUDT21, FHL, IAA12, AT3G13229, ATTPPA, AT1G75800, AT3G14067, GRV2, ALDH3H1, AT3G07760, AT3G28880, XT1, AT4G35985, AT5G02240, AT2G04110,
AT2G25690, CP1, LGT9, AT3G04010, NAC047, GLP4, AT5G65120, AT1G78280, AGP1, AT4G36000, ABI5, PLDP2, AT1G78070, SPPL4, ERS1, AT1G29680, AT3G61980, AT4G38250, AT5G54450, CDPK6, AT3G13594, AT1G69470, DRS1, DND1, CKX5,
AT2G34910, ALA3, BAM7, AT5G46910, CAM3, AGP2, AT2G01023, AT1G63950, AT1G54035, AT1G14890, SHT, HB-7, AT2G36220, AT5G64850, AT1G05030, MIZ1, RPS11-BETA, IPT7, LSD1, AT3G22910, AUF2, GulLO3, CYP94B1, AT5G59080, AT3G08762,
AT5G67390, GAMT1, AT5G52055, AT3G51250, PERK1, CYP707A3, GRF9, AT2G18750, AT1G48070, AT2G30380, AT5G39473, AT1G76270, AT2G28085, RECA2, AT5G11770, AT3G13140, AT4G38660, RRTF1, sks4, SDR3, BGLU28, AT3G05345, ARF1, CYCD1;1, AT3G52870,
AT3G27270, AT5G18600, AT3G05640, PG1, AT3G60930, AT2G21500, AT4G30250, AT1G24110, AT5G11080, OWL1, AT1G30660, ABCG19, AT3G15357, ddf2, AT1G36060, AT4G22820, AT3G06750, RGL3, PDX1.2, LGT8, ERF7, AT3G59460, AT5G45630, AT1G27170, CAF1a,
AT2G34930, DAZ2, AT1G61890, AT3G15830, AT1G70590, AT1G18191, AT5G43140, UGT71B5, AT5G10750, RTFL12, AT5G20885, GALS1, MEE50, AT4G32440, ADT5, AT5G48060, PUP9, AT4G30170, DAU1, AT5G50900, AT4G24805, GSL8, AT2G44630, UNE17, AUF1,
ACHT2, AT2G24110, AT4G26190, IRX15, AT4G31460, AT4G18596, AT3G55430, AT5G53570, AT5G39785, ACR7, GLP5, ADS1, MOS14, GPAT6, TUA4, AT5G01750, ATAF1, VAMP712, MSL4, AT2G45820, AT5G45350, AT3G12143, AT1G73480, BME3, AVP1,
AT5G60060, DGL, AT5G01670, LCR31, AT4G26255, AT1G77640, AT2G41250, AT2G25250, AT2G04100, AT1G71070, EXLA3, AT5G07260, PI4K GAMMA 4, AT3G20015, NTMC2T6.2, AtIPCS2, FRO2, TRP1, AT1G66500, AT4G10970, UCN, AT2G35290, FHY1, LUG, ECT8,
CYP79F1, EDR1, AT4G09965, SEC15B, AT4G34320, AT4G02120, AT4G09690, AT4G23730, ANT1, ABCG26, SKIP16, KCS13, FIB4, EMB2423, JAZ1, AT1G16850, AT1G62450, AT2G23118, AT4G19200, KCS14, AAPT1, AT4G36010, AT1G16000, AT2G30032, NPR3,
AT2G33509, TOM1, MMP, AT1G21990, AT4G27395, SULTR1;2, EXGT-A3, AT3G41979, AT2G36680, AT5G45700, MIR864, AT4G37420, AT4G18970, WAVH2, AT4G00342, AT3G01410, AT1G49450, ARF6, AT3G33055, NAP57, CYP82F1, AT3G23040, AT4G17612, CYP81F2, AT5G55040,
AT2G33180, FIM1, PSK2, AT5G42950, AT3G18535, AT2G42360, AT1G21800, SZF1, CHR23, AT2G42350, AT1G70790, AT4G06700, MED19A, AT2G24130, DDF1, PRK1, UTR1, AT4G14370, AT1G62320, AT3G52710, AT1G11210, ACI1, COL4, HAT14, AT2G25260,
SWEET14, CINV1, AT5G10460, AT3G05327, AT3G33058, AT5G43870, NUDT17, FH8, CBF1, PAO1, MYB108, DAZ3, AT1G16820, HK5, UBC23, GATL3, AT1G72490, AT3G10300, AT4G14360, AT3G12290, AT3G56030, AT4G18280, SYTD, AT5G39532, BAP1,
TET12, SUE4, AT5G27395, AT1G61540, AT3G02840, TRB1, AT1G01320, AT2G05580, ILL6, LON2, NIC3, MAKR6, AT5G39030, AT5G22040, AT1G74010, LEA14, AT5G63130, emb2735, AT1G11960, AT5G06060, BPS3, AT2G47870, STZ, AT3G02910, SKIP2,
GTE8, COBL8, AT5G44760, ETT, BZIP28, AT1G23350, HAK5, AT2G23540, AT4G10925, TLL1, SRC2, HB-12, ARC5, AT4G29780, SFC, ERD5, AT5G11310, RHL41, AT5G23470, AT3G15935, MYB7, AT2G15318, BEL1, MIOX2, AT2G27260,
CBF4, AT1G51560, AT5G03620, AT3G27050, HOS3-1, AT5G28515, AT3G12410, AT1G21420, AT4G04340, CCD8, AT2G33000, AT4G37700, AT4G26120, RAP2.4, AT1G28135, TIP, RD22, OPT7, CIPK9, PAPS1, ABCG34, ICR1, AT3G56360, AT3G58130, AT2G03410,
AT1G57730, AT5G15780, AT5G23930, TLP1, AT5G67090, AT3G60180, AT5G18610, AT2G47970, AT5G46230, PUM20, AT1G59910, AT1G23390, ICK6, SDR2, ERF8, AT4G17800, RKP, TPS7, AT4G17680, AT2G19310, AT4G35655, AT3G27540, GRL, AT5G57610, AT5G54020,
SCR, AT5G62865, AT2G44198, AT1G48440, AT3G18170, SCPL19, AT1G33740, SOB5, AT4G39780, AGP20, PYL5, NET4B, AT4G16830, PHT1;9, AT4G01000, VPS28-1, LAX1, SCL13, OPS, AT5G51740, AT3G49710, AT3G63052, AT1G78230, AT1G10770, BGLU16,
AT1G68670, AT3G21320, AT4G02180, AT2G43030, CP31B, SMO1-2, SUC2, AT3G61690, OPR3, AT1G09575, CAM2, EXPA5, PEX11E, AT5G35110, NIA2, AT3G45070, EXPA16, ACA2, AT5G11070, PP2-A11, ATBFRUCT1, AT1G44130, AT5G58090, OCT6, AT3G19970,
WRKY22, AT2G26450, AT5G33390, AT4G30350, AT2G17660, AT1G56660, AT2G05810, AT5G37550, AT1G78910, AT4G39320, AT5G23850, AT4G37510, GATA6, PUX3, AT5G59613, AT5G60680, NAC062, AT2G45090, RAS1, AT5G46170, AT3G03170, AT5G38710, AT5G09800, AT2G20635, AT1G59860,
AT1G01260, ERF4, AT1G02660, AT2G08986, SUT2, AT2G40430, PSY1, AT4G19420, AT1G21000, AT1G20030, FAH1, SULTR3;4, AT5G43620, SPL8, GA2OX6, AT1G17620, NUDT4, AT2G39000, AT1G24256, AT1G66760, BLH2, BI1, AT1G78790, TAF15b, AT5G21050,
AT2G44800, HSD3, AT1G15165, AUG5, AT5G59130, MIR779, DIN10, AT3G62000, AT3G11420, AT5G51790, J11, PPI1, TCH2, AT5G04710, ERD14, AT2G28690, MYB47, AT1G59970, SHOT1, ML4, AT2G01920, AT5G52950, ACT9, BAM1, CALS1,
CYCD3;2, CHX20, MKK4, DIS2, AT5G35760, FER3, MLO1, AtIPCS1, AT5G38700, AT3G47050, AT5G42570, AT5G05330, PD1, AT1G34047, AT5G58720, NHO1, AT1G66510, AT5G06990, AT3G31310, AT3G30280, BRG2, IQD22, PTF1, SBT4.12, LHT7,
ASG1, ERD10, AT1G08315, AT1G55360, AT3G49720, AT1G02650, AT2G39518, IDN2, AT4G18080, AT2G29065, AT5G22600, AT1G62835, ERD7, AT5G15190, AT1G75000, AT4G29560, AT1G13380, AT2G11235, AT5G17350, AT3G18350, AT5G03560, RDUF2, AT2G27080, AT3G30160, EXP3,
CCR3, AT3G46080, AT1G09220, FUS6, KCS3, AT4G33920, AT1G62520, AT1G24140, AT4G04078, AT1G74448, AT4G08160, AT2G09860, SBT4.13, WRKY48, ATGSTF13, ABCE2, AT3G62780, WRI1, AT1G41810, AT3G51290, AT1G50660, AT3G14330, KUP9, AT1G76920, AT1G30290,
AT4G14500, LIF2, AT2G04020, CDS5, HAM4, MYB96, SRO5, GTE3, AT4G02830, PLAT3, NUDX25, AT4G12290, CML23, AT1G01570, AT3G62820, DGK1, AT4G23432, AT4G13442, ADC2, GASA2, EMB3126, AT2G22790, AT5G65305, AT3G55646, AT1G22350,
EIN3, AT1G54850, UGT71C2, AT4G09640, AT5G55210, COL5, RHA3A, PMEPCRF, AT1G18740, OHP2, AT5G08500, RPN12b, AT3G28918, AT5G36937, ROD1, AT2G44065, AT5G58530, AT4G26210, NVL, CMPG1, AT1G56490, AT4G14900

Transcription factor: AT4G16150
